Organism: Homo sapiens
Source: miEAA, miRTarBase mature

microRNAs (14):
hsa-miR-105-5p, hsa-miR-372-5p, hsa-miR-4469, hsa-miR-4661-3p, hsa-miR-513b-3p, hsa-miR-5193, hsa-miR-660-3p, hsa-miR-6749-3p, hsa-miR-6791-3p, hsa-miR-6829-3p, hsa-miR-6847-5p, hsa-miR-6849-3p, hsa-miR-7853-5p, hsa-miR-7977

microRNA set: DUOX2
